Heme Biosynthesis WP18
Mus musculus, Enrichr library WikiPathways 2024 Mouse

Set type: genes taking part in a curated pathway
Resource: https://www.wikipathways.org/

Genes (9):
Fech, Ppox, Hmbs, Alas2, Uros, Urod, Cpox, Alad, Alas1
